AT3G51470 binding targets
Arabidopsis thaliana, Plant Cistrome DAP-seq (O'Malley et al. 2016)

Family: DBP
Product: Protein phosphatase 2C family protein
GEO sample: GSM1925278
Assay: DAP-seq on native, methylated leaf genomic DNA
Peaks: 752
Target rule: peak summit from 1,000 bp upstream to 200 bp downstream of the gene start

Genes with a peak near their start (163):
ACA8, ADG1, AK-HSDH II, AT1G04670, AT1G06475, AT1G11540, AT1G13200, AT1G14560, AT1G14642, AT1G15002, AT1G15010, AT1G15015, AT1G19310, AT1G20015, AT1G23220, AT1G23940, AT1G29730, AT1G36050, AT1G50060, AT1G50190, AT1G52710, AT1G52720, AT1G55090, AT1G55550, AT1G68770,
AT1G77800, AT1G78450, AT1G78880, AT1G78882, AT1G80290, AT2G01023, AT2G01790, AT2G07687, AT2G08986, AT2G20835, AT2G21760, AT2G22100, AT2G25330, AT2G33550, AT2G38610, AT2G38840, AT2G39440, AT2G39850, AT2G40815, AT2G42930, AT2G45520, AT2G45910, AT2G47690, AT2G48160, AT3G02190,
AT3G02590, AT3G02790, AT3G09690, AT3G22850, AT3G25545, AT3G29190, AT3G29195, AT3G41979, AT3G48070, AT3G48800, AT3G49990, AT3G54085, AT3G56320, AT3G56330, AT3G57785, AT3G58877, AT3G59120, AT3G59540, AT4G00165, AT4G03405, AT4G03410, AT4G06526, AT4G08270, AT4G09110, AT4G15061,
AT4G22233, AT4G25730, AT4G25800, AT4G26701, AT4G27020, AT4G27720, AT4G31460, AT4G32350, AT4G32960, AT4G36105, AT4G39672, AT5G03100, AT5G05300, AT5G05310, AT5G07572, AT5G07590, AT5G18450, AT5G21378, AT5G27395, AT5G33439, AT5G40500, AT5G42280, AT5G47210, AT5G49180, AT5G49770,
AT5G53310, AT5G55790, AT5G64460, ATML1, AVP1, AXS2, BES1, BPEp, BRCC36A, CESA9, CKA2, CNGC5, CP1, CTC1, DFL2, DI21, EBS5, EC1.3, EIF4B2, ENODL9, EPC1, EXL3, EXPA17, FAB1B, FADA,
FRO1, GolS5, GRP16, GRP19, GRP4, GulLO6, HTA9, IPP2, LPP3, LTPG2, LWD2, MAPKKK13, MED9, MES9, MIPS3, MIR167a, MIR858a, NAM, NUDT8, OPR1, OPR2, PAP16, PRH75, RAV1, RD20,
RPS10, sks3, sks4, sks8, SMAP2, SRS6, SURF1, TBL12, TCP11, TET7, TKL, TUB5, UBC10
